Organism: Mus musculus
Source: miEAA, miRBase Seed family mature

microRNAs (1):
mmu-miR-6904-3p

microRNA set: CUGAUCU
